Gene set: TG(16:0/22:5(4Z,7Z,10Z,13Z,16Z)/20:5(5Z,8Z,11Z,14Z,17Z))
Species: Homo sapiens
Database: Harmonizome dataset HMDB Metabolites of Enzymes
Link: http://www.hmdb.ca/metabolites/HMDB44469
Set type: metabolite
Association: protein-metabolite associations by manual literature curation
Measurement: association by literature curation

Genes (34):
- APOA1 (apolipoprotein A1)
- APOA4 (apolipoprotein A4)
- APOA5 (apolipoprotein A5)
- APOB (apolipoprotein B)
- APOC3 (apolipoprotein C3)
- APOE (apolipoprotein E)
- CD36 (CD36 molecule (CD36 blood group))
- CEL (carboxyl ester lipase)
- CES1 (carboxylesterase 1)
- CETP (cholesteryl ester transfer protein)
- CPT1A (carnitine palmitoyltransferase 1A)
- CPT1B (carnitine palmitoyltransferase 1B)
- CPT2 (carnitine palmitoyltransferase 2)
- DGAT1 (diacylglycerol O-acyltransferase 1)
- DGAT2 (diacylglycerol O-acyltransferase 2)
- LIPA (lipase A, lysosomal acid type)
- LIPC (lipase C, hepatic type)
- LIPE (lipase E, hormone sensitive type)
- LIPF (lipase F, gastric type)
- LIPG (lipase G, endothelial type)
- LPL (lipoprotein lipase)
- MGLL (monoglyceride lipase)
- MOGAT1 (monoacylglycerol O-acyltransferase 1)
- MOGAT2 (monoacylglycerol O-acyltransferase 2)
- MOGAT3 (monoacylglycerol O-acyltransferase 3)
- MTTP (microsomal triglyceride transfer protein)
- P4HB (prolyl 4-hydroxylase subunit beta)
- PLB1 (phospholipase B1)
- PNLIP (pancreatic lipase)
- PNLIPRP1 (pancreatic lipase related protein 1)
- PNLIPRP2 (pancreatic lipase related protein 2 (gene/pseudogene))
- PNPLA3 (patatin like domain 3, 1-acylglycerol-3-phosphate O-acyltransferase)
- PNPLA4 (patatin like domain 4, phospholipase and triacylglycerol lipase)
- SLC27A1 (solute carrier family 27 member 1)
